Phenotype: Epidermal nevus
Species: Homo sapiens
Database: Human Phenotype Ontology gene annotations
Description: Epidermal naevi are due to an overgrowth of the epidermis and may be present at birth (50%) or develop during childhood.
Identifier: HP:0010816
Parent terms: is a Nevus
Child terms with annotated genes: Nevus sebaceous (5); Nevus comedonicus (1); Verrucous epidermal nevus (3)

Genes with this phenotype in their diseases (6):
- AKT1 (AKT serine/threonine kinase 1): Proteus syndrome (OMIM:176920); Proteus syndrome (ORPHA:744, very frequent)
- PIK3CA (phosphatidylinositol-4,5-bisphosphate 3-kinase catalytic subunit alpha): Segmental progressive overgrowth syndrome with fibroadipose hyperplasia (ORPHA:314662, occasional); CLOVES syndrome (ORPHA:140944, frequent); seborrheic keratosis (OMIM:182000)
- NSDHL (NAD(P) dependent 3-beta-hydroxysteroid dehydrogenase NSDHL): CHILD syndrome (OMIM:308050, 1/2)
- LEMD3 (LEM domain containing 3): Buschke-Ollendorff syndrome (OMIM:166700, 1/1)
- PTEN (phosphatase and tensin homolog): Proteus-like syndrome (ORPHA:2969, very frequent)
- KRAS (KRas proto-oncogene, GTPase): oculoectodermal syndrome (OMIM:600268)

Further genes annotated to more specific terms (6):
- SMO (smoothened, frizzled class receptor)
- NEK9 (NIMA related kinase 9)
- HRAS (HRas proto-oncogene, GTPase)
- XPA (XPA, DNA damage recognition and repair factor)
- BRAF (B-Raf proto-oncogene, serine/threonine kinase)
- NRAS (NRAS proto-oncogene, GTPase)
